GO term: GTPase activity
Species: Candida parapsilosis CDC317
Database: Gene Ontology annotations
Description: Catalysis of the reaction: GTP + H2O = GDP + H+ + phosphate.
Identifier: GO:0003924
Parent terms: is a ribonucleoside triphosphate phosphatase activity
Aspect: molecular function
Evidence codes: IEA electronic annotation

Genes annotated directly: enables, IEA (22):
- YPT7 (Ypt7p)
- CPAR2_401910 (apyrase)
- TEF2 (translation elongation factor EF-1 alpha)
- RAS2 (Ras2p)
- SRP54 (RNA-binding signal recognition particle subunit)
- CPAR2_500780 (uncharacterized protein)
- CPAR2_213010 (uncharacterized protein)
- CPAR2_106360 (Arf family GTPase)
- CPAR2_801870 (uncharacterized protein)
- DRG1 (GTP-binding protein)
- CPAR2_601340 (putative GTPase)
- SUP35 (translation termination factor GTPase eRF3)
- CPAR2_101460 (uncharacterized protein)
- MTG2 (putative GTPase)
- GCD11 (translation initiation factor eIF2 subunit gamma)
- TEF1 (translation elongation factor EF-1 alpha)
- ARF3 (Arf3p)
- MEF2 (Mef2p)
- RHB1 (putative GTPase)
- CPAR2_500770 (uncharacterized protein)
- SRP101 (Signal recognition particle receptor subunit alpha)
- YPT53 (Rab family GTPase)
